Phenotype: muscle cell of metathoracic ventral oblique muscle 1
Species: Drosophila melanogaster
Database: FlyBase phenotype annotations (phenotypic class, or the anatomical structure affected)
Description: Any muscle cell (FBbt:00005074) that is part of some metathoracic ventral oblique muscle 1 (FBbt:00058401).
Identifier: FBbt:00000570
Synonyms: T3 vio1 cell; T3 VO1 cell
Parent terms: is a metathoracic ventral oblique muscle cell; is a muscle cell of ventral oblique muscle 1; part of metathoracic ventral oblique muscle 1

Genes whose perturbation gives this phenotype (1):
- insc (inscuteable): insc<3> PMID:7615665
